Organism: Arabidopsis thaliana
Source: Gene Ontology annotations
Aspect: biological process
Evidence codes: IBA biological aspect of ancestor; IEA electronic annotation

Genes annotated directly (3):
- AT4G22720 (Actin-like ATPase superfamily protein): involved in, IEA
- GCP1 (glycoprotease 1): involved in, IEA
- AT5G60590 (DHBP synthase RibB-like alpha/beta domain-containing protein): involved in, IBA

GO term: tRNA threonylcarbamoyladenosine modification
The attachment of a carbonyl group and a threonine to the amino group of the adenine residue immediately 3' of the anticodon, in tRNAs that decode ANN codons (where N is any base).
Identifier: GO:0002949
Synonyms: t6A biosynthesis; t6A biosynthetic process; t6A tRNA modification; threonylcarbamoyladenosine anabolism; threonylcarbamoyladenosine biosynthesis; threonylcarbamoyladenosine biosynthetic process
Parent terms: is a tRNA modification
